Gene set: positive regulation of spindle assembly
Species: Homo sapiens
Database: Harmonizome dataset GO Biological Process Annotations 2025
Link: http://amigo.geneontology.org/amigo/term/GO:1905832
Set type: biological process
Association: gene-biological process associations from curated gene annotations
Measurement: association by literature curation

Genes (7):
- DYNC1H1 (dynein cytoplasmic 1 heavy chain 1)
- GPSM2 (G protein signaling modulator 2)
- CPAP (centrosome assembly and centriole elongation protein)
- NUMA1 (nuclear mitotic apparatus protein 1)
- SASS6 (SAS-6 centriolar assembly protein)
- SPAG5 (sperm associated antigen 5)
- STIL (STIL centriolar assembly protein)
